Gene list: PMC6547541-13059 2019 1713 MOESM2 ESM.xlsx-Eig DN-Unnamed 50
Species: Homo sapiens
Database: Enrichr library Rummagene signatures
Study: PMC6547541
Set type: gene sets mined from supplementary tables of open-access papers
Resource: https://rummagene.com/

Labelled down (61):
TNFRSF10B, RASEF, PIP5K1B, SERPINB1, PPARD, MICALL1, NME2, TCIRG1, RELB, TSKU, PPRC1, REEP6, MGLL, SLC25A37, RASGRP3, RBPJ, TNFRSF10D, PLA2G10, TPBG, TNFRSF10A, TM4SF1, NME2P1, TCF3, SMAD6, PALM3,
PLA2G1B, MYO1C, PROX1, SEL1L3, RTN4R, SERPINA3, NPAS2, USP54, ZFP36L1, PRKCSH, RNF144B, TJP1, SMPDL3B, TNFRSF10C, NFKB2, KIF1C, RHOU, LRRK1, SMARCD2, SMO, RIPK3, SGK1, PYGL, SPTBN5, SHANK2,
NME1-NME2, SLC9A1, PSMB10, TBC1D16, TMEM97, ONECUT1, PTPN14, VWA2, TTC7A, NEDD4, LYN
